# ccr3

Organism: Homo sapiens
Source: Harmonizome dataset GeneRIF Biological Term Annotations
Set type: biological term
Association: gene-biological term associations from literature-supported statements describing functions of genes
Measurement: association by literature curation

chemokine (C-C motif) receptor 3. The protein encoded by this gene is a receptor for C-C type chemokines. It belongs to family 1 of the G protein-coupled receptors. This receptor binds and responds to a variety of chemokines, including eotaxin (CCL11), eotaxin-3 (CCL26), MCP-3 (CCL7), MCP-4 (CCL13), and RANTES (CCL5). It is highly expressed in eosinophils and basophils, and is also detected in TH1 and TH2 cells, as well as in airway epithelial cells. This receptor may contribute to the accumulation and activation of eosinophils and other inflammatory cells in the allergic airway. It is also known to be an entry co-receptor for HIV-1. This gene and seven other chemokine receptor genes form a chemokine receptor gene cluster on the chromosomal region 3p21. Alternatively spliced transcript variants have been described. [provided by RefSeq, Sep 2009] (NCBI Entrez Gene Database, 1232)

Genes (31):
- CCL24 (C-C motif chemokine ligand 24)
- CENPB (centromere protein B)
- CXCL11 (C-X-C motif chemokine ligand 11)
- CXCL10 (C-X-C motif chemokine ligand 10)
- CCR4 (C-C motif chemokine receptor 4)
- VEGFA (vascular endothelial growth factor A)
- FPR2 (formyl peptide receptor 2)
- CD244 (CD244 molecule)
- CXCR3 (C-X-C motif chemokine receptor 3)
- CCL28 (C-C motif chemokine ligand 28)
- CCR5 (C-C motif chemokine receptor 5)
- CCL11 (C-C motif chemokine ligand 11)
- CX3CR1 (C-X3-C motif chemokine receptor 1)
- IL5RA (interleukin 5 receptor subunit alpha)
- MAPK1 (mitogen-activated protein kinase 1)
- GATA1 (GATA binding protein 1)
- CCR2 (C-C motif chemokine receptor 2)
- CCL13 (C-C motif chemokine ligand 13)
- IL16 (interleukin 16)
- MAPK3 (mitogen-activated protein kinase 3)
- CCL5 (C-C motif chemokine ligand 5)
- CCL26 (C-C motif chemokine ligand 26)
- CCR7 (C-C motif chemokine receptor 7)
- CXCL8 (C-X-C motif chemokine ligand 8)
- CCR3 (C-C motif chemokine receptor 3)
- NAMPT (nicotinamide phosphoribosyltransferase)
- CCR1 (C-C motif chemokine receptor 1)
- CXCR4 (C-X-C motif chemokine receptor 4)
- CXCR2 (C-X-C motif chemokine receptor 2)
- CXCL9 (C-X-C motif chemokine ligand 9)
- EGFR (epidermal growth factor receptor)
